Organism: Mus musculus
Source: Enrichr library MGI Mammalian Phenotype 2017
Set type: genes associated with a phenotype

Genes (99):
- Cpap (centrosome assembly and centriole elongation protein)
- Axin1 (axin 1)
- Tbx15 (T-box 15)
- Cyp26a1 (cytochrome P450, family 26, subfamily a, polypeptide 1)
- Hoxb5 (homeobox B5)
- Fam20c (FAM20C, golgi associated secretory pathway kinase)
- Dnm3os (dynamin 3, opposite strand)
- Nrarp (Notch-regulated ankyrin repeat protein)
- Nacc1 (nucleus accumbens associated 1, BEN and BTB (POZ) domain containing)
- Crebbp (CREB binding protein)
- Ttc28 (tetratricopeptide repeat domain 28)
- Hoxc8 (homeobox C8)
- Npr3 (natriuretic peptide receptor 3)
- Sp8 (trans-acting transcription factor 8)
- Cdkn1c (cyclin dependent kinase inhibitor 1C)
- Hoxb6 (homeobox B6)
- Pds5a (PDS5 cohesin associated factor A)
- Smurf2 (SMAD specific E3 ubiquitin protein ligase 2)
- Acan (aggrecan)
- Dchs1 (dachsous cadherin related 1)
- Nkx3-2 (NK3 homeobox 2)
- Clec3b (C-type lectin domain family 3, member b)
- Lfng (LFNG O-fucosylpeptide 3-beta-N-acetylglucosaminyltransferase)
- Bmp7 (bone morphogenetic protein 7)
- Shh (sonic hedgehog signaling molecule)
- Fgfr1 (fibroblast growth factor receptor 1)
- Sox11 (SRY (sex determining region Y)-box 11)
- Acp5 (acid phosphatase 5, tartrate resistant)
- Apaf1 (apoptotic peptidase activating factor 1)
- Duoxa2 (dual oxidase maturation factor 2)
- Zfp950 (zinc finger protein 950)
- Sp7 (Sp7 transcription factor 7)
- Ror2 (receptor tyrosine kinase-like orphan receptor 2)
- Map3k4 (mitogen-activated protein kinase kinase kinase 4)
- Ttc21b (tetratricopeptide repeat domain 21B)
- Notch1 (notch 1)
- Zic3 (zinc finger protein of the cerebellum 3)
- Uncx (UNC homeobox)
- Psen1 (presenilin 1)
- Hdac4 (histone deacetylase 4)
- Twsg1 (twisted gastrulation BMP signaling modulator 1)
- Mysm1 (myb-like, SWIRM and MPN domains 1)
- Itgb1bp1 (integrin beta 1 binding protein 1)
- Col2a1 (collagen, type II, alpha 1)
- Wdr19 (WD repeat domain 19)
- Tbx18 (T-box18)
- Gdf11 (growth differentiation factor 11)
- Dact1 (dishevelled-binding antagonist of beta-catenin 1)
- Fgfr2 (fibroblast growth factor receptor 2)
- Gli3 (GLI-Kruppel family member GLI3)
- Lrp6 (low density lipoprotein receptor-related protein 6)
- Esr1 (estrogen receptor 1 (alpha))
- Ptk7 (PTK7 protein tyrosine kinase 7)
- Fosl2 (fos-like antigen 2)
- Dbn1 (drebrin 1)
- Tulp3 (TUB like protein 3)
- Wnt5a (WNT family member 5A)
- Prkd3 (protein kinase D3)
- Cpt2 (carnitine palmitoyltransferase 2)
- Phex (phosphate regulating endopeptidase homolog, X-linked)
- Kat6a (K(lysine) acetyltransferase 6A)
- Phc1 (polyhomeotic 1)
- Ndc1 (NDC1 transmembrane nucleoporin)
- Fgf23 (fibroblast growth factor 23)
- Cyp27b1 (cytochrome P450, family 27, subfamily b, polypeptide 1)
- Ring1 (ring finger protein 1)
- Psip1 (PC4 and SFRS1 interacting protein 1)
- Prrx1 (paired related homeobox 1)
- Dvl2 (dishevelled segment polarity protein 2)
- Chst11 (carbohydrate sulfotransferase 11)
- Enpp1 (ectonucleotide pyrophosphatase/phosphodiesterase 1)
- Wnt3a (WNT family member 3A)
- Sgsh (N-sulfoglucosamine sulfohydrolase (sulfamidase))
- Grhl3 (grainyhead like transcription factor 3)
- Mesp2 (mesoderm posterior 2)
- Bmi1 (Bmi1 proto-oncogene, polycomb ring finger)
- Bmp5 (bone morphogenetic protein 5)
- Dll3 (delta like canonical Notch ligand 3)
- Ccn2 (cellular communication network factor 2)
- Ripply2 (ripply transcriptional repressor 2)
- Idua (iduronidase, alpha-L)
- Adamts6 (ADAM metallopeptidase with thrombospondin type 1 motif 6)
- Pkd1 (polycystin 1, transient receptor potential channel interacting)
- Mycn (Mycn proto-oncogene, bHLH transcription factor)
- Fgfr3 (fibroblast growth factor receptor 3)
- Hes7 (hes family bHLH transcription factor 7)
- Vangl2 (VANGL planar cell polarity 2)
- Dmrt2 (doublesex and mab-3 related transcription factor 2)
- Hoxa5 (homeobox A5)
- Dll1 (delta like canonical Notch ligand 1)
- Tcf15 (transcription factor 15)
- Ctsk (cathepsin K)
- Fgfrl1 (fibroblast growth factor receptor-like 1)
- Atp7a (ATPase, copper transporting, alpha polypeptide)
- Fat4 (FAT atypical cadherin 4)
- Noto (notochord homeobox)
- Sgpl1 (sphingosine phosphate lyase 1)
- Hat1 (histone aminotransferase 1)
- Arid5b (AT-rich interaction domain 5B)

Gene list: MP:0000137 abnormal vertebrae morphology
